# Proliferative lymphocyte, Peripheral blood

Organism: Homo sapiens
Source: CellMarker 2.0
Tissue: Peripheral blood
Condition: normal

Marker genes (2):
- MKI67 (marker of proliferation Ki-67): experiment (PMID 33296687)
- TUBA1B (tubulin alpha 1b): experiment (PMID 33296687)

Papers: Longitudinal Multi-omics Analyses Identify Responses of Megakaryocytes, Erythroid Cells, and Plasmablasts as Hallmarks of Severe COVID-19. Immunity 2020 (PMID 33296687)
